visceral neuropathy, familial, 1, autosomal recessive
Homo sapiens, GenCC gene-disease validity submissions

Identifier: MONDO:8000011

Genes (2):
- ERBB3 (erb-b2 receptor tyrosine kinase 3): strong (autosomal recessive, G2P); strong (autosomal recessive, PanelApp Australia) PMID:17701904 PMID:31752936
- FLNA (filamin A): supportive (x-linked recessive, Orphanet) PMID:17357080
